# RELB (RELB proto-oncogene, NF-kB subunit)

Organism: Homo sapiens
Source: ChEA3, Enrichr query co-occurrence library
Content: the 300 genes that most often appear with the factor in gene lists submitted for enrichment analysis

Co-occurring genes (299):
NFKB2, ICAM1, TNFAIP3, NFKBIA, BIRC3, EGR1, JUNB, BCL3, IRF1, ATF3, CXCL10, BHLHE40, CDKN1A, GADD45B, NFKBIE, JUN, CCL2, FOS, IER3, MAFF, SOCS3, NFKB1, CXCL2, PTGS2, CD83,
PLAUR, SERPINE1, TNIP1, TNFAIP2, HMOX1, IL1B, HOOK2, STAT1, DUSP5, ZFP36, MYC, IRF7, TNFRSF12A, ISG20, TRAF1, GBP2, NFKBIZ, PPP1R15A, CEBPB, IL6, ZC3H12A, SEC14L2, IFIT3, DDIT4, CD44,
GDF15, DUSP12, FOSL1, GADD45A, SDC4, CXCL8, DUSP6, LIF, IRAK2, CCL5, CXCL1, EGR2, THBS1, C3, CEBPD, SOD2, PLAU, GEM, KLF6, PMAIP1, ISG15, NCOA3, CSF1, CSRNP1, IFITM3,
FOSL2, TNF, PHLDA1, IFIH1, AURKB, IFIT2, PSMB9, FASN, SLC38A1, NFIL3, MT2A, SQSTM1, SGK1, TRAF3, TIMP1, ETS1, LONP1, ADM, ETS2, CD274, CD40, PXDN, NR4A1, CXCR4, CCN1,
HBEGF, IFI35, TGM2, OASL, UPP1, PSMB8, MAP3K8, KLF4, VEGFA, TNFRSF1B, CD74, FOSB, TRIB3, CASP4, BCL6, BTG2, GCH1, TLR2, MX1, NAMPT, PARP14, SLC2A6, RIGI, CXXC1, DRAM1,
RGS2, CTSS, RSAD2, IRF9, DUSP4, MVP, CCN2, STAT3, TXNIP, HSPB1, SPHK1, DDIT3, TAPBP, VCAM1, PKN1, IFIT1, UBE2L6, IFI44, CCND1, IL32, SERPINB8, CSTB, TRIB1, LRIG1, PLK3,
BST2, IER5, TGFBI, CCL20, IL7R, CNTN1, B2M, VIM, IKBKE, SLC7A11, STX11, SOCS2, ITM2C, PSMB10, EDN1, IRF8, CD82, TINAGL1, PRNP, CXCL16, RHBDF2, APOE, LGALS3, PLSCR1, NINJ1,
POLR1G, EPHA2, PFKFB3, NDRG1, TNC, PDE4B, LYN, ARID5A, IFITM1, IGFBP3, FSCN1, LTB, NUPR1, ADGRE5, ANXA1, TNFSF10, CFLAR, DLEC1, SOCS1, SMIM29, OAS2, XAF1, EHD1, IER2, RGS16,
RNF19B, SLC7A5, RND3, OAS3, CD14, G0S2, SMAD3, MCL1, CXCL3, SAMD9L, MTHFD2, BTG1, NR4A3, LGALS1, REL, LGALS3BP, CTSC, TGIF1, SLC2A3, USP18, RUNX1, TSC22D3, DUSP2, PARP12, ADAM8,
COL1A1, MARCKSL1, RAC2, IL1A, S100A6, GBP1, EMP1, GATD3, AHNAK, GRN, PLK2, ID2, IL1RN, PARP9, TUBB6, OPTN, GBP3, JUND, ZFP36L1, PTP4A3, DDR2, TNFRSF9, PTGER4, ID3, TOX4,
CLU, PRDM1, SRGN, RHOB, MMP9, KLF2, NR4A2, SLC2A1, CHAC1, RIPK2, SOX4, INSIG1, NIBAN1, ANXA2, AHR, TGFB1, TNFAIP6, FN1, FHL2, PIM3, ARL4C, PMEPA1, CORO1A, S100A4, GBP4,
MMP14, PSME2, IFI30, ABCA1, KLF10, HELZ2, CELSR1, SLC15A3, CD68, DDX60, EMP3, RTP4, PLPPR3, IRS2, ID1, CAPG, MXD1, HIF1A, STAT5A, NEDD9, INHBA, XBP1P1, IFNGR2, TAGLN2
